# sodium ion export from cell

Organism: Homo sapiens
Source: Harmonizome dataset GO Biological Process Annotations 2015
Set type: biological process

The directed movement of sodium ions out of a cell. (Gene Ontology, GO_0036376)

Genes (7):
ATP1A1, ATP1A2, ATP1A3, ATP1B1, ATP1B2, ATP1B3, FXYD2

Link: http://amigo.geneontology.org/amigo/term/GO:0036376
